Organism: Homo sapiens
Source: GenCC gene-disease validity submissions

Genes (1):
- AQP5 (aquaporin 5): moderate (autosomal dominant, Ambry Genetics); strong (autosomal dominant, Genomics England PanelApp); strong (autosomal dominant, Labcorp Genetics (formerly Invitae)) PMID:275998 PMID:277194; moderate (autosomal dominant, G2P) PMID:23830519 PMID:30221495; 1 more

Disease: palmoplantar keratoderma, Bothnian type
Identifier: MONDO:0010849
